Organism: Homo sapiens
Source: DGIdb

Targets (6):
- ATAD5 (ATPase family AAA domain containing 5): DTC
- ATXN2 (ataxin 2): DTC
- BAZ2B (bromodomain adjacent to zinc finger domain 2B): DTC
- GMNN (geminin DNA replication inhibitor): DTC
- SMAD3 (SMAD family member 3): DTC
- VDR (vitamin D receptor): DTC

Compound: DNDI1417420
